KIAA1210 (Homo sapiens): relations recorded in curated interaction databases

KIAA1210 interacts with ITCH (IntAct) [PMID 37219487]; TEX101 (IntAct/BioGRID) [PMID 30097533].